# All-trans-retinol dehydrogenases (nad-dependent) (RDH)

Organism: Drosophila melanogaster
Source: FlyBase gene groups

Members (3):
- CG9265 (uncharacterized protein)
- Pdh (Photoreceptor dehydrogenase)
- CG15629 (uncharacterized protein)

Identifier: FBgg0001071
Parent terms: subgroup of Alcohol dehydrogenases (nad-dependent) (ADHNAD)
